# bronchial disease

Organism: Homo sapiens
Source: Harmonizome dataset DISEASES Experimental Gene-Disease Association Evidence Scores
Set type: disease
Association: gene-disease associations by integrating evidence from experimental studies
Measurement: genetic association by data aggregation from genome-wide association and other genetic association studies

A lower respiratory tract disease that affects the airways leading into the lungs, which is caused due to inflammation of the bronchi and bronchioles, infection, or blockage. (Human Disease Ontology, DOID_1176)

Genes (90):
- ZPBP2 (zona pellucida binding protein 2)
- NOTCH4 (notch receptor 4)
- IKZF3 (IKAROS family zinc finger 3)
- PBX2 (PBX homeobox 2)
- TSLP (thymic stromal lymphopoietin)
- CRB1 (crumbs cell polarity complex component 1)
- IKZF4 (IKAROS family zinc finger 4)
- STAC2 (SH3 and cysteine rich domain 2)
- SLC30A8 (solute carrier family 30 member 8)
- IL33 (interleukin 33)
- USP38 (ubiquitin specific peptidase 38)
- HLA-DQA2 (major histocompatibility complex, class II, DQ alpha 2)
- TOP2A (DNA topoisomerase II alpha)
- CDK2 (cyclin dependent kinase 2)
- HLA-DPA1 (major histocompatibility complex, class II, DP alpha 1)
- HNMT (histamine N-methyltransferase)
- IL33R (interleukin 33 receptor)
- IL18R1 (interleukin 18 receptor 1)
- MAGEE1 (MAGE family member E1)
- NRG1 (neuregulin 1)
- HLA-DOA (major histocompatibility complex, class II, DO alpha)
- PYHIN1 (pyrin and HIN domain family member 1)
- SMAD3 (SMAD family member 3)
- GSDMA (gasdermin A)
- IL2RB (interleukin 2 receptor subunit beta)
- ANTXR1 (ANTXR cell adhesion molecule 1)
- ORMDL3 (ORMDL sphingolipid biosynthesis regulator 3)
- C1orf53 (chromosome 1 open reading frame 53)
- IL6R (interleukin 6 receptor)
- SUMF1 (sulfatase modifying factor 1)
- EMSY (EMSY transcriptional repressor, BRCA2 interacting)
- HLA-DQA1 (major histocompatibility complex, class II, DQ alpha 1)
- PDE4D (phosphodiesterase 4D)
- TUSC3 (tumor suppressor candidate 3)
- DENND1B (DENN domain containing 1B)
- GAB1 (GRB2 associated binding protein 1)
- GSDMB (gasdermin B)
- RORA (RAR related orphan receptor A)
- IL13 (interleukin 13)
- SLC22A5 (solute carrier family 22 member 5)
- RAD50 (RAD50 double strand break repair protein)
- PRKAA2 (protein kinase AMP-activated catalytic subunit alpha 2)
- PRKG1 (protein kinase cGMP-dependent 1)
- SYNE2 (spectrin repeat containing nuclear envelope protein 2)
- ERO1B (endoplasmic reticulum oxidoreductase 1 beta)
- CHCHD2P9 (coiled-coil-helix-coiled-coil-helix domain containing 2 pseudogene 9)
- SVEP1 (sushi, von Willebrand factor type A, EGF and pentraxin domain containing 1)
- MAP3K2 (mitogen-activated protein kinase kinase kinase 2)
- SPATS2L (spermatogenesis associated serine rich 2 like)
- PCDH15 (protocadherin related 15)
- TAF7 (TATA-box binding protein associated factor 7)
- PLXNA4 (plexin A4)
- CARINH (colitis associated IRF1 antisense regulator of intestinal homeostasis)
- SCG3 (secretogranin III)
- DCLK1 (doublecortin like kinase 1)
- SLC24A3 (solute carrier family 24 member 3)
- ZNF28 (zinc finger protein 28)
- DNAJC1 (DnaJ heat shock protein family (Hsp40) member C1)
- ZNF665 (zinc finger protein 665)
- DEUP1 (deuterosome assembly protein 1)
- CIMIP1 (ciliary microtubule inner protein 1)
- ACO1 (aconitase 1)
- NDFIP1 (Nedd4 family interacting protein 1)
- PCDH9 (protocadherin 9)
- ZNF644 (zinc finger protein 644)
- ANK1 (ankyrin 1)
- DLEU1 (deleted in lymphocytic leukemia 1)
- VSIR (V-set immunoregulatory receptor)
- CTNND2 (catenin delta 2)
- CDH23 (cadherin related 23)
- TBXT (T-box transcription factor T)
- LCE3C (late cornified envelope 3C)
- PDE9A (phosphodiesterase 9A)
- RPL10AP3 (ribosomal protein L10a pseudogene 3)
- AGL (amylo-alpha-1,6-glucosidase and 4-alpha-glucanotransferase)
- WDR11 (WD repeat domain 11)
- GNGT1 (G protein subunit gamma transducin 1)
- USP15 (ubiquitin specific peptidase 15)
- MPP7 (MAGUK p55 scaffold protein 7)
- PRKCE (protein kinase C epsilon)
- MAVS (mitochondrial antiviral signaling protein)
- NUCKS1 (nuclear casein kinase and cyclin dependent kinase substrate 1)
- CPO (carboxypeptidase O)
- CNTLN (centlein)
- CSMD1 (CUB and Sushi multiple domains 1)
- KANK1 (KN motif and ankyrin repeat domains 1)
- TRPM8 (transient receptor potential cation channel subfamily M member 8)
- S100B (S100 calcium binding protein B)
- COL22A1 (collagen type XXII alpha 1 chain)
- HERC5 (HECT and RLD domain containing E3 ubiquitin protein ligase 5)
